# Intestinal Polyps

Organism: Rattus norvegicus
Source: Rat Genome Database disease ontology annotations
Evidence codes: ISO sequence orthology

Discrete abnormal tissue masses that protrude into the lumen of the INTESTINE. A polyp is attached to the intestinal wall either by a stalk, pedunculus, or by a broad base.

Genes annotated directly (13):
- Apc (APC regulator of WNT signaling pathway): ISO from CTD PMID:12189188
- Axin2 (axin 2): ISO PMID:11809809
- Ccnd1 (cyclin D1): ISO from CTD PMID:12584176
- Chek2 (checkpoint kinase 2): ISO from ClinVar PMID:10617473
- Gnrh1 (gonadotropin releasing hormone 1): ISO from CTD PMID:24431404
- Jun (Jun proto-oncogene, AP-1 transcription factor subunit): ISO from CTD PMID:12584176
- Map3k8 (mitogen-activated protein kinase kinase kinase 8): ISO PMID:22451924
- Mlh1 (mutL homolog 1): ISO PMID:25561800
- Myd88 (MYD88, innate immune signal transduction adaptor): ameliorates, ISO PMID:17615359
- Pkd1 (polycystin 1, transient receptor potential channel interacting): ISO from ClinVar PMID:25741868
- Ptgs1 (prostaglandin-endoperoxide synthase 1): ISO from CTD PMID:10753194
- Ptgs2 (prostaglandin-endoperoxide synthase 2): ISO from CTD PMID:10753194
- Serpine1 (serpin family E member 1): treatment, ISO PMID:18258607

Further genes annotated to more specific terms (11):
- Ghr (growth hormone receptor)
- Alox5 (arachidonate 5-lipoxygenase)
- Mir155 (microRNA 155)
- Hdac2 (histone deacetylase 2)
- Trpm7 (transient receptor potential cation channel, subfamily M, member 7)
- Pms2 (PMS1 homolog 2, mismatch repair system component)
- Ilk (integrin-linked kinase)
- Pms1 (PMS1 homolog 1, mismatch repair system component)
- Apc<Pirc>
- Cyp24a1 (cytochrome P450, family 24, subfamily a, polypeptide 1)
- Sema4a (semaphorin 4A)

Identifier: DOID:9001642
Synonyms: Intestinal Polyp
Parent terms: is a Polyps
Child terms with annotated genes: Colonic Polyps (13)
